Organism: Homo sapiens
Source: miEAA, miRWalk GO mature

microRNAs (6):
hsa-miR-124-3p hsa-miR-26b-5p hsa-miR-93-5p hsa-miR-9-5p hsa-miR-1-3p hsa-miR-142-3p

microRNA set: GO0042622 photoreceptor outer segment membrane
